Relations of Homo sapiens CRTC1 in curated interaction databases, through Pathway Commons

CRTC1 interacts with BICD2 (BioGRID) [PMID 28718761]; CBY1 (IntAct/BioGRID) [PMID 27173435]; CREB1 (BIND/IntAct/BioGRID) [PMID 15454081, 20936779, 32296183]; CREBBP (BioGRID) [PMID 15961999]; EP300 (BioGRID) [PMID 15961999]; ESR1 (IntAct/BioGRID) [PMID 31527615]; HDAC1 (BioGRID) [PMID 34709266]; KCTD3 (IntAct/BioGRID) [PMID 27173435]; KDM1A (BioGRID) [PMID 34709266]; KIF13B (IntAct/BioGRID) [PMID 27173435]; MAP3K1 (BioGRID) [PMID 18784253]; MEIS1 (IntAct/BioGRID) [PMID 20541704]; PHF21A (BioGRID) [PMID 34709266]; PPP3R1 (BIND) [PMID 15589160]; SFN (IntAct) [PMID 36931259]; SRPK2 (BioGRID) [PMID 26167880]; TBK1 (BioGRID) [PMID 33411856]; TFG (BioGRID) [PMID 33411856]; TRAF3 (BioGRID) [PMID 33411856]; VASP (BioGRID) [PMID 34079125]; VIRMA (BioGRID) [PMID 29507755]; WAC (BioGRID) [PMID 35831314]; XPO1 (BioGRID) [PMID 26673895]; YWHAB (IntAct/BioGRID) [PMID 28514442, 33961781, 35271311, 36931259]; YWHAE (IntAct/BioGRID) [PMID 17979178, 35271311, 36931259].
CRTC1 interacts with YWHAG (IntAct/BioGRID/HPRD) [PMID 15324660, 28514442, 33961781, 35271311, 36931259]; YWHAH (IntAct/BioGRID) [PMID 17979178, 28514442, 33961781, 35271311, 36931259]; YWHAQ (IntAct/BioGRID) [PMID 28514442, 33961781, 35271311, 36931259]; YWHAZ (IntAct/BioGRID) [PMID 28514442, 33961781, 35271311, 36931259].